Organism: Nakaseomyces glabratus CBS 138
Source: Gene Ontology annotations
Aspect: cellular component
Evidence codes: IEA electronic annotation

Genes annotated directly: located in, IEA (26):
- CAGL0J03168g
- CAGL0I09218g
- CAGL0G03509g
- CAGL0F05269g
- CBK1 (serine/threonine protein kinase CBK1)
- CAGL0M11396g
- ROM2 (Rho family guanine nucleotide exchange factor ROM2)
- CAGL0M02189g
- CAGL0G02827g
- CAGL0G08822g
- CAGL0C05599g
- CAGL0H09438g
- CAGL0F00517g
- CAGL0F00671g
- CAGL0K01595g
- CAGL0K12892g
- PFY1 (profilin)
- RAS1 (Ras family GTPase RAS1)
- CAGL0K03487g
- CAGL0L07788g
- CAGL0J04466g
- CAGL0H10516g
- CAGL0M11968g
- CAGL0G06358g
- SKT5 (Skt5p)
- CAGL0J08228g

Further genes annotated to more specific terms (3):
- GLC7 (type 1 serine/threonine-protein phosphatase catalytic subunit GLC7)
- FKS1 (1,3-beta-D-glucan synthase)
- RHO1 (Rho family GTPase RHO1)

GO term: cell cortex of cell tip
The region directly beneath the plasma membrane at the cell tip. The cell tip is the region at either end of the longest axis of a cylindrical or elongated cell.
Identifier: GO:0051285
Synonyms: cell cortex of cell end
Parent terms: is a cell cortex region; part of cell tip
Child terms with annotated genes: cell cortex of non-growing cell tip (3); cell cortex of growing cell tip (9)
